Relations of Homo sapiens MYADM in MSigDB transcription factor motif sets, through Pathway Commons

MYADM has its expression controlled by ELF1; ESR1; ESRRA; GTF3A; LMO2; MAZ; PAX2; REPIN1; SP1; SRF; TEAD1.